# holo tfiih complex

Organism: Homo sapiens
Source: Harmonizome dataset GO Cellular Component Annotations 2015
Set type: cellular component

A complex that is capable of kinase activity directed towards the C-terminal Domain (CTD) of the largest subunit of RNA polymerase II and is essential for initiation at RNA polymerase II promoters in vitro. It is composed of the core TFIIH complex and the TFIIK complex. (Gene Ontology, GO_0005675)

Genes (10):
CCNH, CDK7, ERCC2, ERCC3, ERCC5, GTF2H1, GTF2H3, GTF2H4, MMS19, MNAT1

Link: http://amigo.geneontology.org/amigo/term/GO:0005675
